Organism: Danio rerio
Source: Gene Ontology annotations
Aspect: biological process
Evidence codes: IBA biological aspect of ancestor; IEA electronic annotation

Genes annotated directly (2):
- dnajc2 (DnaJ heat shock protein family (Hsp40) member C2): involved in, IEA; IBA
- telo2 (TEL2, telomere maintenance 2, homolog (S. cerevisiae)): involved in, IBA

GO term: 'de novo' cotranslational protein folding
The process of assisting in the correct noncovalent assembly of the ribosome-bound nascent chains of a multidomain protein whilst other parts of the protein are still being translated.
Identifier: GO:0051083
Synonyms: 'de novo' co-translational protein folding; multidomain protein assembly; nascent polypeptide association
Parent terms: is a 'de novo' protein folding
